# dilated cardiomyopathy 1P

Organism: Rattus norvegicus
Source: Alliance of Genome Resources disease annotations
Evidence codes: IEA electronic annotation

A dilated cardiomyopathy that has material basis in mutation in the PLN gene on chromosome 6q22.

Associated genes (1):
- Pln (phospholamban): implicated via orthology, IEA based on PLN (Hsa)

Identifier: DOID:0110439
Synonyms: CMD1P
Parent terms: is a monogenic disease; is a dilated cardiomyopathy
